# binucleate monoseptate cell with mitotic cell cycle arrest before cell separation

Organism: Schizosaccharomyces pombe
Source: PomBase single-locus phenotype annotations

A cell phenotype observed in the vegetative growth phase of the life cycle in which a cell has two nuclei and the mitotic cell cycle is arrested after the septum has formed, but before cells have separated.

Genes whose perturbation gives this phenotype (9):
- shk1 (PAK-like kinase Shk1): shk1-deltaN276 (partial_amino_acid_deletion, Knockdown, microscopy) PMID:8846783
- mog1 (Ran GTPase-binding protein Mog1): mog1-1 (amino_acid_mutation, Not assayed or wild type, microscopy) PMID:11290708; mog1::ura4 (disruption, Null, microscopy) PMID:11290708
- mcs2 (transcription factor TFIIH complex cyclin Mcs2): mcs2delta (deletion, microscopy) PMID:8467814
- mpg1 (mannose-1-phosphate guanyltransferase Mpg1): mpg1+ (wild_type, Knockdown, microscopy) PMID:22416758
- sbp1 (Ran GTPase-binding protein Sbp1): sbp1delta (deletion, microscopy) PMID:9504913; sbp1+ (wild_type, Overexpression, microscopy) PMID:9504913
- dre4 (splicing-associated factor Dre4): dre4-54 (partial_amino_acid_deletion, Not assayed or wild type, microscopy) PMID:15466421
- arp3 (ARP2/3 actin-organizing complex actin-related protein subunit Arp3): arp3-c1 (amino_acid_mutation, Not assayed or wild type, microscopy) PMID:8978671
- noc3 (Noc2p-Noc3p complex subunit Noc3): noc3-IIPGY-271-AAAAA (amino_acid_mutation, Not assayed or wild type, microscopy) PMID:18606828
- nak1 (PAK-like kinase Nak1): nak1+ (wild_type, Knockdown, microscopy) PMID:12427731

Identifier: FYPO:0003171
Synonyms: binucleate monoseptate cell with mitotic cell cycle arrest before cell separation after cytokinesis; binucleate monoseptate cell with mitotic cell cycle arrest before cell separation after cytokinesis during vegetative growth; binucleate monoseptate cell with mitotic cell cycle arrest before cytokinetic cell separation; mitotic cell cycle arrest before cell separation with binucleate monoseptate cell; nuclear division arrest with septation (normal cell length)
Parent terms: is a binucleate vegetative cell; is a septated vegetative cell; is a mitotic cell cycle arrest before cell separation
